Organism: Homo sapiens
Source: Enrichr library BioPlanet 2019
Set type: genes taking part in a curated pathway
Resource: https://tripod.nih.gov/bioplanet/

Genes (9):
OPN1LW OPN1MW OPN1SW OPN3 OPN4 OPN5 RGR RHO RRH

Gene list: Opsins
